# regulation of meiosis I (GO:0060631)

Organism: Danio rerio
Source: FishEnrichr library GO Biological Process GeneRIF Predicted zscore
Set type: genes predicted for the term from their co-expression with genes already linked to it

Genes (74):
leo1, pgrmc1, srgap2, cdo1, pbx4, tfr2, apela, gemin2, dio2, smad7, rpl36, fabp7a, esr2a, eif1axb, jam2a, cnbpb, cenpw, jdp2b, vegfaa, foxa2, elocb, cat, axin2, aldh1l1, dla,
igfbp2a, tfa, cdkn1ca, ube2ia, cldnk, lepa, id3, dio1, rer1, shbg, angptl3, ascl1a, snw1, smad9, cdkn1bb, dhfr, gar1, vegfd, slc16a7, psmd10, esr2b, nkx6-2, tm4sf5, igf2b, fosab,
cldn15lb, dpt, pnrc2, rasgef1ba, f10, gpx4a, get1, sox11a, elovl2, arf5, agt, qki2, nmu, leg1.2, brd2a, park7, rhoab, leg1.1, olig2, ppp1r14aa, hamp, slco1d1, rab5aa, fosl2
